Organism: Xenopus tropicalis
Source: Alliance of Genome Resources disease annotations
Evidence codes: IEA electronic annotation

Associated genes (1):
- ift122 (intraflagellar transport 122): implicated via orthology, IEA based on IFT122 (Hsa)

Disease: cranioectodermal dysplasia 1
A cranioectodermal dysplasia that has material basis in homozygous or compound heterozygous mutation in the IFT122 gene on chromosome 3q21.
Identifier: DOID:0080803
Synonyms: CED1; Levin syndrome I
Parent terms: is a cranioectodermal dysplasia
